Organism: Mus musculus (genes given as human orthologs)
Source: Harmonizome dataset MPO Gene-Phenotype Associations
Set type: phenotype
Association: gene-phenotype associations from phenotyping studies of knockout mice
Measurement: association by various assays depending on phenotype

Genes (15):
- ABCB6 (ATP binding cassette subfamily B member 6 (LAN blood group))
- CYP20A1 (cytochrome P450 family 20 subfamily A member 1)
- GIT2 (GIT ArfGAP 2)
- HDAC1 (histone deacetylase 1)
- JMJD1C (jumonji domain containing 1C)
- KLK9 (kallikrein related peptidase 9)
- MIER1 (MIER1 transcriptional regulator)
- NBEAL2 (neurobeachin like 2)
- NCAPH (non-SMC condensin I complex subunit H)
- PLIN2 (perilipin 2)
- RNF10 (ring finger protein 10)
- SETD5 (SET domain containing 5)
- TBC1D10A (TBC1 domain family member 10A)
- TERF2IP (TERF2 interacting protein)
- ZNF367 (zinc finger protein 367)

Set: increased chromosomal stability
decrease in the probability that whole chromosomes or pieces of chromosomes are gained or lost during cell division, resulting in an imbalance in the number of chromosomes per cell (aneuploidy) and an reduced rate of loss of heterozygosity (Mammalian Phenotype Ontology, MP_0010095)
Link: http://www.informatics.jax.org/searches/Phat.cgi?id=MP:0010095
